Gene set: PMC3634502-ijms-14-05633.pdf-0-ZBED4 ZBED4
Species: Homo sapiens
Database: Enrichr library Rummagene transcription factors
Study: PMC3634502
Set type: gene sets mined from supplementary tables of open-access papers
Resource: https://rummagene.com/

Genes (27):
- GBP2 (guanylate binding protein 2)
- PWWP2A (PWWP domain containing 2A)
- NEXN (nexilin F-actin binding protein)
- ZDHHC16 (zDHHC palmitoyltransferase 16)
- GBP3 (guanylate binding protein 3)
- FNIP2 (folliculin interacting protein 2)
- PANK3 (pantothenate kinase 3)
- CALD1 (caldesmon 1)
- TNFSF15 (TNF superfamily member 15)
- PLA2G12A (phospholipase A2 group XIIA)
- CNN2 (calponin 2)
- SLC7A2 (solute carrier family 7 member 2)
- GBP1 (guanylate binding protein 1)
- NRXN3 (neurexin 3)
- STK38L (serine/threonine kinase 38 like)
- PALLD (palladin, cytoskeletal associated protein)
- HNMT (histamine N-methyltransferase)
- MTF1 (metal regulatory transcription factor 1)
- ZNF607 (zinc finger protein 607)
- MBOAT7 (membrane bound acylglycerophosphatidylinositol O-acyltransferase MBOAT7)
- PSMC3IP (PSMC3 interacting protein)
- ZNF431 (zinc finger protein 431)
- PDGFB (platelet derived growth factor subunit B)
- TPM4 (tropomyosin 4)
- PDCD1LG2 (programmed cell death 1 ligand 2)
- BCL11A (BCL11 transcription factor A)
- CASP7 (caspase 7)
